Organism: Dictyostelium discoideum
Source: Gene Ontology annotations
Aspect: biological process
Evidence codes: IBA biological aspect of ancestor

Genes annotated directly (1):
- DDB_G0287279 (hypothetical protein): involved in, IBA

GO term: intermembrane phospholipid transfer
The transport of phospholipids between membranes in which a phospholipid molecule is transported through an aqueous phase from the outer leaflet of a donor membrane to the outer leaflet of an acceptor membrane.
Identifier: GO:0120010
Parent terms: is a phospholipid transport; is a intermembrane lipid transfer
